# definitive hemopoiesis

Organism: Bos taurus
Source: Gene Ontology annotations
Aspect: biological process
Evidence codes: IEA electronic annotation; ISS sequence or structural similarity

A second wave of blood cell production that, in vertebrates, generates long-term hemopoietic stem cells that continuously provide erythroid, myeloid and lymphoid lineages throughout adulthood.

Genes annotated directly (4):
- KMT2A (lysine methyltransferase 2A): involved in, IEA
- LYL1 (LYL1 basic helix-loop-helix family member): involved in, IEA
- MFAP5 (microfibril associated protein 5): involved in, ISS
- ZFP36L2 (ZFP36 ring finger protein like 2): involved in, IEA

Further genes annotated to more specific terms (1):
CDK5RAP3

Identifier: GO:0060216
Synonyms: definitive haemopoiesis; definitive hematopoiesis
Parent terms: is a hemopoiesis
Child terms with annotated genes: definitive erythrocyte differentiation (1)
